Compound: CHDI-390576
Species: Homo sapiens
Database: Probes & Drugs

Targets (9):
- NCOR2 (nuclear receptor corepressor 2): biochemical pActivity 4.59
- HDAC5 (histone deacetylase 5): biochemical pActivity 7.22; cellular pActivity 7.22
- HDAC6 (histone deacetylase 6): cellular pActivity 4.99
- HDAC1 (histone deacetylase 1): cellular pActivity 4.4
- HDAC4 (histone deacetylase 4): biochemical pActivity 7.11; cellular pActivity 6.35
- HDAC8 (histone deacetylase 8): cellular pActivity 5.04
- HDAC9 (histone deacetylase 9): biochemical pActivity 7.3; cellular pActivity 7.3
- HDAC7 (histone deacetylase 7): biochemical pActivity 7.51; cellular pActivity 7.51
- HDAC3 (histone deacetylase 3): biochemical pActivity 4.59
